microRNA set: CCT2
Species: Homo sapiens
Database: miEAA, NPInter mature

microRNAs (103):
- hsa-miR-511-5p
- hsa-miR-16-2-3p
- hsa-miR-624-3p
- hsa-miR-516a-3p
- hsa-miR-639
- hsa-miR-130b-3p
- hsa-miR-649
- hsa-miR-191-3p
- hsa-miR-617
- hsa-miR-515-3p
- hsa-miR-150-3p
- hsa-miR-555
- hsa-miR-1272
- hsa-miR-103b
- hsa-miR-548t-5p
- hsa-miR-148a-3p
- hsa-miR-4319
- hsa-miR-553
- hsa-miR-106b-3p
- hsa-miR-450b-3p
- hsa-miR-4272
- hsa-miR-1255a
- hsa-miR-3185
- hsa-miR-548b-3p
- hsa-miR-140-3p
- hsa-miR-196b-3p
- hsa-miR-197-3p
- hsa-miR-152-3p
- hsa-miR-1260a
- hsa-miR-148b-3p
- hsa-miR-580-3p
- hsa-miR-98-5p
- hsa-miR-1912-3p
- hsa-miR-34a-3p
- hsa-miR-3130-3p
- hsa-miR-501-3p
- hsa-miR-2115-3p
- hsa-miR-193a-3p
- hsa-miR-409-3p
- hsa-miR-652-3p
- hsa-miR-146a-3p
- hsa-miR-125a-3p
- hsa-miR-2113
- hsa-miR-2052
- hsa-miR-516b-3p
- hsa-miR-758-3p
- hsa-miR-146b-3p
- hsa-miR-598-3p
- hsa-miR-519e-3p
- hsa-miR-186-3p
- hsa-miR-4277
- hsa-miR-412-3p
- hsa-miR-92a-1-5p
- hsa-miR-425-5p
- hsa-miR-891b
- hsa-miR-4257
- hsa-miR-33a-3p
- hsa-miR-1306-3p
- hsa-miR-3681-3p
- hsa-miR-519d-3p
- hsa-miR-106a-3p
- hsa-miR-664a-3p
- hsa-miR-1257
- hsa-miR-1262
- hsa-miR-20b-3p
- hsa-miR-1255b-5p
- hsa-miR-323a-3p
- hsa-miR-33b-3p
- hsa-miR-144-3p
- hsa-miR-195-3p
- hsa-miR-1227-3p
- hsa-miR-155-3p
- hsa-miR-548m
- hsa-miR-4297
- hsa-miR-193b-3p
- hsa-miR-1224-3p
- hsa-miR-502-5p
- hsa-miR-1304-5p
- hsa-miR-1261
- hsa-miR-184
- hsa-miR-520a-3p
- hsa-miR-651-5p
- hsa-miR-125b-1-3p
- hsa-miR-93-3p
- hsa-miR-196a-3p
- hsa-miR-142-3p
- hsa-miR-20a-3p
- hsa-miR-526b-3p
- hsa-miR-1182
- hsa-miR-216a-3p
- hsa-miR-570-3p
- hsa-miR-194-5p
- hsa-miR-17-3p
- hsa-miR-942-5p
- hsa-miR-596
- hsa-miR-182-3p
- hsa-miR-455-3p
- hsa-miR-26b-3p
- hsa-miR-1185-5p
- hsa-miR-19b-1-5p
- hsa-miR-1238-3p
- hsa-miR-370-3p
- hsa-miR-139-3p
